Organism: Drosophila melanogaster
Source: Alliance of Genome Resources disease annotations
Evidence codes: IEA electronic annotation

Associated genes (2):
- Hasp (Hig-anchoring scaffold protein): implicated via orthology, IEA based on APOH (Hsa)
- fw (furrowed): implicated via orthology, IEA based on APOH (Hsa)

Disease: antiphospholipid syndrome
An autoimmune disease that is characterized by recurrent venous or arterial thrombosis and/or fetal losses associated with characteristic elevated levels of antibodies directed against membrane anionic phospholipids (anticardiolipin).
Identifier: DOID:2988
Synonyms: Anti Phospholipid Antibody Syndrome; Antiphospholipid Antibody Syndrome; antiphospholipid antibody syndromes; anti phospholipid syndrome; APS; Hughes syndrome
Parent terms: is a autoimmune disease of cardiovascular system; is a syndrome
